Organism: Homo sapiens
Source: Enrichr library Orphanet Augmented 2021
Set type: genes associated with a disease
Resource: http://www.orphadata.org/

Genes (101):
- NCOR2 (nuclear receptor corepressor 2)
- SSBP3 (single stranded DNA binding protein 3)
- GPATCH8 (G-patch domain containing 8)
- SMARCC2 (SWI/SNF related BAF chromatin remodeling complex subunit C2)
- SF1 (splicing factor 1)
- SYNGAP1 (synaptic Ras GTPase activating protein 1)
- PBX2 (PBX homeobox 2)
- ZSWIM8 (zinc finger SWIM-type containing 8)
- LENG8 (leukocyte receptor cluster member 8)
- RERE (arginine-glutamic acid dipeptide repeats)
- TECPR2 (tectonin beta-propeller repeat containing 2)
- PACS1 (phosphofurin acidic cluster sorting protein 1)
- AHDC1 (AT-hook DNA binding motif containing 1)
- TMEM8B (transmembrane protein 8B)
- CABIN1 (calcineurin binding protein 1)
- FBRSL1 (fibrosin like 1)
- MAPK8IP3 (mitogen-activated protein kinase 8 interacting protein 3)
- GABBR1 (gamma-aminobutyric acid type B receptor subunit 1)
- MARK4 (microtubule affinity regulating kinase 4)
- PHF12 (PHD finger protein 12)
- DVL3 (dishevelled segment polarity protein 3)
- CRTC1 (CREB regulated transcription coactivator 1)
- PRR12 (proline rich 12)
- ZNF609 (zinc finger protein 609)
- NPIPB5 (nuclear pore complex interacting protein family member B5)
- SRCAP (Snf2 related CREBBP activator protein)
- FAM193B (family with sequence similarity 193 member B)
- ARID1A (AT-rich interaction domain 1A)
- SIN3B (SIN3 transcription regulator family member B)
- CASC3 (CASC3 exon junction complex subunit)
- VAMP2 (vesicle associated membrane protein 2)
- ZNF592 (zinc finger protein 592)
- NUMA1 (nuclear mitotic apparatus protein 1)
- ZMIZ1 (zinc finger MIZ-type containing 1)
- KDM6B (lysine demethylase 6B)
- CIC (capicua transcriptional repressor)
- ATN1 (atrophin 1)
- TRAK1 (trafficking kinesin protein 1)
- ULK1 (unc-51 like autophagy activating kinase 1)
- ZNF362 (zinc finger protein 362)
- PTPN23 (protein tyrosine phosphatase non-receptor type 23)
- NISCH (nischarin)
- DLGAP4 (DLG associated protein 4)
- SIK3 (SIK family kinase 3)
- ANKRD11 (ankyrin repeat domain 11)
- NCOA6 (nuclear receptor coactivator 6)
- SRRM2 (serine/arginine repetitive matrix 2)
- KANSL1 (KAT8 regulatory NSL complex subunit 1)
- PPP1R12B (protein phosphatase 1 regulatory subunit 12B)
- SETD1B (SET domain containing 1B, histone lysine methyltransferase)
- CBFA2T2 (CBFA2/RUNX1 partner transcriptional co-repressor 2)
- TNRC18 (trinucleotide repeat containing 18)
- RBM33 (RNA binding motif protein 33)
- GATAD2B (GATA zinc finger domain containing 2B)
- BAZ2A (bromodomain adjacent to zinc finger domain 2A)
- IQSEC1 (IQ motif and Sec7 domain ArfGEF 1)
- WDTC1 (WD and tetratricopeptide repeats 1)
- YLPM1 (YLP motif containing 1)
- RNF44 (ring finger protein 44)
- TNK2 (tyrosine kinase non receptor 2)
- SLC35E2B (solute carrier family 35 member E2B)
- ADD1 (adducin 1)
- PHF2 (PHD finger protein 2)
- EP400 (E1A binding protein p400)
- MBD6 (methyl-CpG binding domain protein 6)
- SPEN (spen family transcriptional repressor)
- POLR2A (RNA polymerase II subunit A)
- MSL1 (MSL complex subunit 1)
- BRD4 (bromodomain containing 4)
- MECP2 (methyl-CpG binding protein 2)
- WNK1 (WNK lysine deficient protein kinase 1)
- MLXIP (MLX interacting protein)
- SKI (SKI proto-oncogene)
- PHF21A (PHD finger protein 21A)
- POGZ (pogo transposable element derived with ZNF domain)
- MARF1 (meiosis regulator and mRNA stability factor 1)
- PIP5K1C (phosphatidylinositol-4-phosphate 5-kinase type 1 gamma)
- POM121C (POM121 transmembrane nucleoporin C)
- EP300 (EP300 lysine acetyltransferase)
- HNRNPUL2 (heterogeneous nuclear ribonucleoprotein U like 2)
- FAM193A (family with sequence similarity 193 member A)
- MNT (MAX network transcriptional repressor)
- SAMD4B (sterile alpha motif domain containing 4B)
- PACS2 (phosphofurin acidic cluster sorting protein 2)
- R3HDM2 (R3H domain containing 2)
- FAM168A (family with sequence similarity 168 member A)
- BICRA (BRD4 interacting chromatin remodeling complex associated protein)
- ZFAND3 (zinc finger AN1-type containing 3)
- CREBBP (CREB binding lysine acetyltransferase)
- PRRC2B (proline rich coiled-coil 2B)
- BRPF3 (bromodomain and PHD finger containing 3)
- MGRN1 (mahogunin ring finger 1)
- MIDN (midnolin)
- KMT2B (lysine methyltransferase 2B)
- CLCN6 (Cl-/H+ antiporter 6)
- CMIP (c-Maf inducing protein)
- ZMIZ2 (zinc finger MIZ-type containing 2)
- GIGYF1 (GRB10 interacting GYF protein 1)
- KMT2D (lysine methyltransferase 2D)
- ARHGEF7 (Rho guanine nucleotide exchange factor 7)
- HECTD4 (HECT domain E3 ubiquitin protein ligase 4)

Gene list: RERE-related neurodevelopmental syndrome ORPHA:494344
